# uracil catabolic process

Organism: Sus scrofa
Source: Gene Ontology annotations
Aspect: biological process
Evidence codes: IBA biological aspect of ancestor; IDA direct assay; IEA electronic annotation; ISS sequence or structural similarity

The chemical reactions and pathways resulting in the breakdown of uracil, 2,4-dioxopyrimidine, one of the pyrimidine bases occurring in RNA, but not in DNA.

Genes annotated directly (2):
- DPYD (dihydropyrimidine dehydrogenase): involved in, IDA PMID:33755421; IDA PMID:34032117; IBA; IEA; 1 more
- DPYS (dihydropyrimidinase): involved in, IEA

Identifier: GO:0006212
Synonyms: uracil breakdown; uracil catabolism; uracil degradation
Parent terms: is a pyrimidine nucleobase catabolic process; is a uracil metabolic process
